Organism: Homo sapiens
Source: Human Phenotype Ontology gene annotations

Genes with this phenotype in their diseases (1):
- NPC1 (NPC intracellular cholesterol transporter 1): Niemann-Pick disease, type C1 (OMIM:257220)

Phenotype: Unesterified cholesterol accumulation in cultured fibroblasts
An abnormal result of the filipin test. This test is based on the reaction of unesterified cholesterol with fluorescent antibiotic filipin giving a strongly fluorescent, stable cholesterol-filipin complex suitable for in situ detection. An abnormal test result is present if there is a perinuclear accumulation of staining in lysosomal storage organelles (LSOs).
Identifier: HP:6000158
Synonyms: Positive filipin test
Parent terms: is a Abnormality of lysosomal metabolism
